Organism: Homo sapiens
Source: miEAA, miRTarBase mature

microRNAs (24):
hsa-miR-1246, hsa-miR-1277-5p, hsa-miR-128-3p, hsa-miR-190a-3p, hsa-miR-193b-3p, hsa-miR-20a-5p, hsa-miR-216a-3p, hsa-miR-224-3p, hsa-miR-27a-3p, hsa-miR-27b-3p, hsa-miR-3681-3p, hsa-miR-410-3p, hsa-miR-4477a, hsa-miR-4694-3p, hsa-miR-4775, hsa-miR-5011-5p, hsa-miR-522-3p, hsa-miR-5580-3p, hsa-miR-590-3p, hsa-miR-633, hsa-miR-6817-3p, hsa-miR-6873-3p, hsa-miR-7110-3p, hsa-miR-7705

microRNA set: GPATCH11
